microRNA set: Epithelioid sarcoma
Species: Homo sapiens
Database: miEAA, MNDR precursor

microRNAs (3):
hsa-mir-206, hsa-mir-381, hsa-mir-671
